# MP_SMALL_EARS

Organism: Mus musculus
Source: MSigDB 2026.2.Mm, Mammalian Phenotype Ontology

outer ears of a smaller than normal size

Members (23):
- 4930453N24Rik (RIKEN cDNA 4930453N24 gene)
- Bcl2 (B cell leukemia/lymphoma 2)
- Bmp5 (bone morphogenetic protein 5)
- Chrd (chordin)
- Dscam (DS cell adhesion molecule)
- Fgf10 (fibroblast growth factor 10)
- Fgfr1 (fibroblast growth factor receptor 1)
- Flg (filaggrin)
- Foxi3 (forkhead box I3)
- Foxp3 (forkhead box P3)
- Frem2 (Fras1 related extracellular matrix protein 2)
- Hic1 (hypermethylated in cancer 1)
- Hmga2 (high mobility group AT-hook 2)
- Lmna (lamin A)
- Mmp14 (matrix metallopeptidase 14 (membrane-inserted))
- Pax6 (paired box 6)
- Pax8 (paired box 8)
- Pbx1 (pre B cell leukemia homeobox 1)
- Prkra (protein kinase, interferon inducible double stranded RNA dependent activator)
- Sfn (stratifin)
- Tbx1 (T-box 1)
- Tyrp1 (tyrosinase-related protein 1)
- Wnt5a (WNT family member 5A)

Exact source: MP:0000018
